Set: PBX3
Species: Homo sapiens
Database: Harmonizome dataset JASPAR Predicted Human Transcription Factor Targets 2025
Description: pre-B-cell leukemia homeobox 3.  (NCBI Entrez Gene Database, 5090)
Link: https://ncbi.nlm.nih.gov/gene/5090
Set type: transcription factor
Association: target gene-transcription factor associations predicted using known transcription factor binding site motifs
Measurement: association by computational motif search

Genes (2500):
H4C15, HAPLN4, MARVELD3, ZNF574, INTS11, TNFSF9, ACSM3, PRCD, CPTP, SLC39A13-AS1, BAIAP2L1, TYR, RAPH1, SH2D3C, ITM2C, SLC8A2, SPACA5B, PPAN-P2RY11, TCP10L, CYP4F11, GRIP2, H3C7, BAIAP2L2, EPX, GIPR,
KLKB1, ARID3C, NECTIN2, CADM4, SYNDIG1, TNRC6A, PHOX2A, DKKL1, CD1E, ZNF641, ISY1-RAB43, LEPROT, VPS37C, DGCR2, GPR101, IGF1, AURKAIP1, SLC38A5, PNKD, KRTAP10-5, VPS72, OR51G1, KRTAP10-3, CYP2F1, CALN1,
DNAJC5, NGFR, GPHRA, KALRN, LGALS9C, EPS8L2, PRR20E, AVPR1B, ABHD1, RNASE1, NXPH1, CRLF2, KLK10, RNF138, SSTR3, KRTAP29-1, KLC3, BUB1B-PAK6, IGFL1, SLC38A1, ALAS2, TOR4A, GALNT18, KCNIP3, IL3RA,
ZNF835, LRRC55, NPY4R2, RIIAD1, CTU1, PMF1-BGLAP, COQ10B, ALOX12B, OXER1, CYP3A7-CYP3A51P, SERPINF2, MIA, ROPN1, ZNF197, PRAP1, HMOX1, PROC, KRTAP10-1, LRRTM4, EML3, SDF4, TIMP1, ICAM2, CALML3, RFX4,
HPDL, HRCT1, ARHGEF1, ZNF467, EPHX3, PAX2, ZNFX1, EMP1, AZIN2, NECAB3, ASPSCR1, TXN2, PDE8B, GOLGA6L7, KRTAP4-8, CNEP1R1, FAM236C, BPI, SERPINE1, CA4, GHSR, CDHR5, AQP3, RNASE3, PCP4,
CLDN15, NAT8, RFX3, FAM25G, DCD, MOCOS, KRTAP12-2, IQCK, CCL19, LY75-CD302, BRMS1L, NECAB2, DEFB4B, KDELR3, B3GNT8, GDPD2, BHLHA9, PRKD2, MPL, KRTAP5-7, ANKRA2, WASHC3, KRTAP5-2, HECA, MAP3K3,
DAND5, CCDC178, C2CD5, SUV39H1, MRPL53, ZNF44, DNAJB5, EEA1, SGK3, DEFB4A, LYZL2, CD79B, ERC2, KHNYN, IL21R, DNM3, IL9R, LDHA, SLC25A4, CDK20, PAEP, SLC25A15, TICAM1, NUBP2, RBP5,
XAGE1A, NKPD1, CDC42EP2, PRSS58, TMPRSS2, HNF1A, GPHA2, PRKAR1A, GNLY, TTLL9, DUSP15, ADAM15, ELF5, PLA2G10, NCF4, HPSE, HSD11B2, PRSS53, KRTAP10-2, SLCO1B1, GPRIN1, DHX34, GAST, LOC102724652, NCAPG,
TREX1, OR4F29, OR4F21, OR4F16, LRCH4, KIAA0513, KLK14, ATAT1, PDLIM5, TRIB3, MAPK8IP3, KCNK15, DCTN6, PTPMT1, DOK2, LRIF1, LCE4A, TRIM49D2, NANOS2, STARD6, KLK4, NTRK1, TTLL10, TOR3A, TNFRSF10C,
KRTAP27-1, DGAT2, PRAM1, SLC36A1, KCNAB1, PCDHA6, GPR162, STX3, KRABD5, CNN2, SEC14L3, KRTAP5-11, ACY3, CSP2, ACTC1, CYP11B1, PRSS50, VAMP5, OR8D2, ZNF776, CARD19, RNF223, SOAT2, TRIM69, RUMY4,
MATN3, PRKCA, CCDC61, APOA2, KRTAP11-1, GDAP1L1, EIF3G, CMTM3, ALG10B, PPP1CA, NCR3, HSPA6, STK36, PDE4DIP, RNF220, CD300C, DHDDS, SPMIP9, AQP8, SCARB2, CYP17A1, S100A9, ZNF57, SNX22, FOLR2,
PXDN, ACKR5, SMIM24, MTMR9, UMOD, PGPEP1, RRP1B, GYPE, STK4, TBC1D26, METAP1, ERCC5, BSG, TRIM26, KRTAP5-4, OR1M1, MRGPRD, SFR1, TAC4, AGPS, NFE2L2, DPF1, NDST1, MPP2, CETN1,
KIF18B, SGCA, PIP4P2, HTR1F, PDIK1L, KRTAP4-5, ZBTB7B, NOSTRIN, XRCC1, FGFBP1, SPRR2B, TRMT10A, MTTP, UTP15, CNRIP1, EML6, TRIM6-TRIM34, ARL2BP, TRAPPC9, SLC25A6, DPP7, MEIS3, IRX5, BOLA2B, TSPY10,
THUMPD2, LIF, PATE3, ZNF100, KRTAP25-1, AHNAK2, KRTAP10-6, FXYD1, SPIC, ZNF562, LGALS3BP, PRNP, DCUN1D4, OR2C1, RAB5C, SRMS, H6PD, ZNF519, CXCL10, ZNF669, CRADD, KIF1C-AS1, NRIP2, DPH1, LMAN1,
PRODH2, IGSF23, GUCA1B, FYCO1, GUK1, TMEM100, UCP3, CLK4, MKRN2, TLE6, RHOBTB2, TBC1D15, PDE4B, PABPN1, VWA7, SLC26A11, CDC42EP1, IL27, RPP21, CCRL2, YIF1A, NKD2, ZNF707, LRRC43, KHSRP,
TBX21, TAB1, SELENOP, AK4, NAA30, SPATA12, VPS50, TRIM56, XRRA1, SPCS2, MRTFB, RNASE7, ZNF395, HSD17B3, SNN, WFDC13, BOLA3, ZP4, UBC, TMEM267, P2RY6, PADI1, SLC28A3, TAB3, HEATR9,
TINAG, ZFPM1, OR5W2, ID4, CYB5R5, CASD1, ASAH2B, OR1I1, MGST2, USP3, ZDHHC7, DNMBP, PLPP6, CD63, MRTO4, EMC1, MAGED4, OR11L1, CASR, TMEM107, LRRC30, CYP2C18, F2R, PRSS37, ANKRD66,
SPNS1, WFDC9, NEDD9, S100A7, CNTFR, PNMA3, FAM43A, NT5DC4, B3GNT5, TSPAN32, KRTAP6-1, ZNF236, TMC6, TRHR, SIGLEC11, CEACAM21, RO60, SLC17A8, CPLX2, LZTS1, MYL6, ZC3H12D, UBQLNL, CAMK2N1, FOXN1,
HRH4, PZP, IRF4, NDUFV1, AP2A1, SOS1, MAN2A1, ATP1B4, DEFA3, TVP23C-CDRT4, ESPL1, VIL1, LDHD, IBA57, AGXT, DNAJC25, DNAJC25-GNG10, TM4SF5, TNNI3, GOLGA8B, SLC51A, ZDHHC19, LCE7A, MAST2, CCL24,
CLEC5A, EXOC3L4, NTRK2, DDX18, NGEF, GPC4, FAM3B, TMEM108, PLXNB2, GJA8, SULT1A2, COQ6, ZNF813, BRWD3, FGF13, AAR2, PGLYRP2, CNOT4, ARRB1, DRAP1, PRCP, IFNK, CENPW, PRTN3, ADAM11,
ZNF708, ZRSR2, CEP85L, ANGPTL8, GPR83, EXOSC4, SPRR2A, KCNG2, ZNF367, GOSR1, ARHGEF18, LTBP3, COQ4, KCNMB3, SLC34A3, ELMOD1, SPEM3, PAQR5, PSME2, ADH7, DNAJC18, FXYD4, C1QC, SPHKAP, SIGLECL1,
ZBTB5, MUC16, MAGI1, STAB2, XAGE2, SLC22A14, ZNF579, CYLD, CYP11B2, SFT2D3, CHURC1-FNTB, ETHE1, BBS2, ASAH1, ACSM1, APOBR, TGM3, CARD14, PLXNA3, PRG2, DDI2, INSIG1, OR2I1, SAMM50, RBM15,
STAM, OXLD1, CCDC137, ZBTB32, ZFYVE16, SLC41A1, ACSM4, ADSL, LGALS7B, GET3, ZDHHC12, ZSCAN4, SOX8, LMF1, OR5F1, MAP2K3, REV3L, SLC35F3, RNF103-CHMP3, MSRB2, SPTBN4, MTHFD1, MMAB, RNF25, RNF11,
PRB2, BMP1, COLEC11, CFH, OR4D1, OR5J2, MKNK2, AXL, CT83, AK2, UBE2J1, WFS1, MEF2B, BORCS8-MEF2B, VWA5B1, ZNF41, CD160, FNTA, KIR2DL4, NECTIN4, DIABLO, BMAL1, MRRF, IQUB, EBF2,
LGALS14, MAGEB6, SLC39A1, SUPT16H, STXBP5L, OXT, CDK15, LCE2C, TPM4, GAL3ST1, FAM209A, ZNF346, UIMC1, RASSF3, CEP295, MTCH2, C1QTNF4, CCN4, KLF11, MUC15, HS3ST5, SH2D1B, ULBP1, CSTPP1, AARD,
UGT1A9, GPR152, PTPRE, SRPK3, PLS1, B3GNT7, RPH3A, HSD17B8, SLC13A5, LRRC74A, ANGEL1, SERPINB7, KRTAP3-3, RHBDL3, DSPP, ZNF132, RBM3, ADCYAP1R1, GREP1, KCNN4, ZNF471, RASGRF2, CHADL, ABCC12, C1QA,
AMMECR1L, TSNAX, IL17RC, DOCK3, CLEC4D, SNX16, AKR1C2, SPTY2D1, CDK2, WARS1, TRPC5, RTL4, CASP8, PTMS, GLIPR2, LRRC8B, RNASE2, PHF7, KRT85, MAP6D1, ILK, HLA-DPA1, OPA3, USP37, POU3F2,
ZNF528, CD44, ATP6V0E1, SLC39A4, LMTK2, ADRB2, CLCN6, IRF5, CLN3, ICOSLG, KDM1A, KRTAP4-11, HOOK2, TMEM31, CHRNG, ALKBH5, LY6G6F, SPATA31F3, GRHL1, ADM, NPPC, RAB34, SIGLEC15, EPB41, SYT16,
CARD16, CLDN2, FATE1, PNPLA7, CWF19L1, MOCS1, EFNB3, GAP43, KLF3, LPCAT2, ACR, KRT81, IVNS1ABP, TSPAN1, SYCE3, TRIM63, GTF2IRD1, TPRN, DNAH12, PCDH10, LDLRAD4, ACTR1A, SLC7A4, PTAFR, SEMA3F,
OPALIN, GUCA2A, NUDT22, GRTP1, PSG4, KCNJ3, DNPEP, MTRES1, SMOX, POMGNT1, CD37, XYLB, KCNQ2, HOMEZ, ARHGAP31, EEF1AKMT4-ECE2, CACNA2D4, CTC1, GDPD3, BPIFB4, PHF20, RNASEH2A, TMCO2, SIGLEC7, ZNF692,
CYP1A1, CNFN, KCND2, TEX46, PPT2, ZNF263, HSD17B4, RAX2, SYNGR1, NFIX, TRAPPC14, OAF, SLC29A4, CCDC92B, NDP, FAM180A, PLA2G12B, SLURP2, PSD2, DIRAS3, ARPC4-TTLL3, CASS4, CCDC97, ADAM29, GLRA3,
CASP14, ZYG11B, ZNF823, PRRG2, NIBAN2, AGTR1, CNOT6, PLCG1, GPR32, TCEAL7, ERCC1, COL5A2, ZNF99, ORAI2, POTEB3, WFDC1, SMIM31, FAM174C, MOSPD3, DOC2A, LAPTM4B, CAPN8, SYT8, CRAT, CCDC169,
CCDC169-SOHLH2, TUBGCP6, EML1, SLC11A1, FAM20C, PKMYT1, REPS1, DEFB115, BAHCC1, ZNF79, ZNF195, NUCB1, ZNF680, SLC5A8, KIF3B, GRK3, OR2T5, TPM2, SELPLG, MLIP, OR2M7, TM4SF20, ZNF461, TMEM235, RBM5,
WHR1, FTSJ3, STXBP1, SLC22A13, AS3MT, PDCD1, ASB11, PARP9, PRR29, KPLCE, KAT2B, ATP2A1, CD19, OR51S1, ZNF676, GNB3, UBP1, HIVEP2, KLHDC9, TRIM13, HNRNPAB, SPOCK1, KLHL24, CTDSP2, RASSF7,
SPATA46, LRRC3, NEU3, CCNY, PIGU, CAMTA2, TRHDE, ANKHD1-EIF4EBP3, ALDH3B2, VWA3A, OR13J1, IL17F, MS4A1, CPXM1, GRM4, ERGIC1, TENM1, CFAP73, OVGP1, INSRR, LRRN4CL, CD27, KRTAP21-3, IKBKE, DNAI2,
ASPHD1, FAM90A10, PPP1R1B, SEZ6L, PRPF38A, GALNT1, XAGE5, PMFBP1, ANKHD1, CLEC12A, GPR37L1, ZNF296, DNAJB8, ATP8A2, PDSS2, CENPX, FDXACB1, OR13H1, NMUR1, PPM1M, RGS8, SIX3, EMC9, AGPAT1, LZTS2,
GHRH, PEX2, SLC25A43, ZNF879, OBP2B, SPDYE18, RGS9BP, PDCD5, KIAA2012, DEFA6, HHLA1, RASSF8, LIX1L, MAGEB3, MCHR1, SPACDR, SLK, TRPC5OS, POLA2, INSL5, IPO13, CHGA, TMEM131, NCLN, LHX3,
LDLRAD1, MRPL20, PABIR3, CTRB1, TMOD4, ALLC, ITFG2, LACTBL1, CSF3R, VWA1, AMPD1, OR8G3, MLLT3, TXNDC2, ARRDC4, MCAT, SEMA4F, ADGRG3, TMEM145, GABRP, SLC5A5, NLRC5, NLRP2, CFAP141, SLC37A3,
TNFAIP1, FAM9C, PTPRA, CFAP44, TCEAL6, DAZAP2, TTF2, TWSG1, FOXF2, PAX4, HEPH, POU4F2, LRAT, FCER2, PGAP4, HPCAL1, SNRNP35, GPSM2, TSHZ2, SELENOM, LGALS3, MAB21L4, FGA, RUNX2, TMEM95,
RAB22A, SPEM1, APOA4, SNX12, TPPP2, PAFAH1B2, LRRC7, ADGRE5, BARX2, FAM236B, TMEM109, ZACN, DMBX1, CDH8, OSBP, VN1R2, ERAP2, GSTM1, VWA2, SPATA31F1, FOXO1, PPIAL4C, EXOSC5, NBPF6, H2AC11,
PSD3, AZU1, NYX, OR4N4, OR4N4C, PDHB, ARL17B, CDH19, ATP11C, SCN1A, RPS6KC1, TIPE2, TNFAIP8L2-SCNM1, CPNE4, LETMD1, FLRT2, DPP10, MARCO, VILL, UBE2D1, FAM161B, SCGB1D1, FANCE, SLC2A7, IL1B,
FAM234A, OR10V1, SLCO1B3, TREML4, LRRC28, PIGV, DENND4B, RHCG, TRIM32, CAMKMT, PREPL, CABLES1, UBE2U, DDX54, CLEC18C, GGTA1, LINC02560, OSCP1, ADAMTSL2, SORBS2, SH2D1A, TARM1, RORA, DACH2, SEMA6D,
SEPTIN3, RFC3, BCO2, TRPV1, LINC02893, NTM, CHST11, CNTN2, TIMM17B, OR51D1, SCGN, PPIAL4E, GSTA3, SBSPON, APOC2, NKX2-6, ADAP2, TEFM, KCNK16, OR10P1, UGT3A2, MYF6, NUPR1, ABCG4, SUCLG1,
NLRP10, DEFB118, NAALADL1, GML, PBXIP1, SPINT2, UTP20, ASTL, DNAJC1, MEIS2, PPL, PNPLA5, CLIC5, ETDB, INIP, STK38, SPATA32, PDE4C, AGA-DT, ALDH1B1, FTCD, SPACA4, DDR2, USP17L10, GAGE12B,
COMTD1, HIF1AN, SERTM1, TXNRD1, NRSN2, OR2AE1, PARVA, LRP5, KLK2, ALX1, ADIG, DCANP1, KLK8, ENSA, FBXL19, RIMKLA, GOLGA6L10, YWHAG, FMOD, S100A8, PLEKHG4, NBPF19, LYSMD1, MEF2D, ABCC11,
WASL, XKRX, ATAD1, HECW2, EXOG, CBLN2, ISLR, CNTRL, IL4I1, INSIG2, PRIM2, PPP3CA, ACOXL, SNED1, MMP2, PCCA, ANGPTL4, FAM184A, PHC2, PI16, ZNF212, EVA1A, NBPF3, GPR62, RUNX3,
MTX1, NCMAP, FAIM2, LCE1C, CSDC2, PTN, EPHB3, TERF1, OR56B4, FST, DEFB104A, PELI3, ADGRD1, NALCN, FAM90A19, ODF4, IGFL2, OR6C68, DUSP18, ANGPTL7, DCAF12L1, LMF2, TSLIG3A, FGD2, GJC2,
ERAP1, GPAT2, CYB5R2, ZNF701, RHOXF1, EYA2, SASH3, CYP26C1, CCDC121, TMPRSS6, HCCS, ATG9B, IDNK, ASGR2, REC8, PRPF6, NOP9, KRTAP3-1, GNAI3, TYW5, ATP5PB, ZNF185, SEMA3E, KIF25, SMKR1,
CFAP53, TENT2, SEM1, CCDC183, ARGFX, ZNF730, MYL4, NPIPB6, CCAR2, CAMLG, LGALS16, DRP2, SFPQ, INS-IGF2, INS, CLCN1, CENPS-CORT, RXFP1, DROSHA, GSTCD, MBL2, GRAMD2B, GDI2, INPP5J, ITM2A,
CEMP1, SLA2, UBXN2B, RGS3, CCDC25, SND1, ABI3BP, NARS2, PPP1R14D, EEF2KMT, EPDR1, DDX56, HSPG2, TMPRSS13, OR10G2, IL18BP, POFUT4, RNF213, ODF1, OR1J1, TCP11X1, GIT2, C4B, C4A, RAB28,
ERICH4, RNF185, SPINT1, C1QTNF1, MSANTD5, LIAT1, UBE2E1, GNAZ, AK1, CLDN34, RAB12, TBATA, TAS2R43, VENTX, DUSP13B, CABYR, RSPH6A, DAO, UHMK1, KCTD2, MID2, SLC17A4, CCT3, TNRC6B, TUBE1,
SOX5, RPL27, TM4SF19, FURIN, MS4A3, RGPD1, USP5, SPDYC, CSF3, TNNT2, RPS27A, RASAL2, GPNMB, NAPG, CDH24, TBC1D13, RNF10, TNF, GIMAP7, GMIP, RNF111, CSGALNACT2, MIF4GD, PRRC2B, SERPINA6,
APCDD1, TSR1, ATP6V1B1, KCTD11, RCAN2, FOXP3, SLC48A1, IRGC, ZNF219, SPATA17, ARSD, HOXB7, IGF2BP3, JRK, SMPD1, RMDN2, ANKRD42-DT, KIF20A, SLC25A12, METAP1D, PRSS16, TRPT1, CCL3, GALP, CORO1B,
OR5M8, PAPOLG, CTNNBL1, TLR9, SLC16A2, GAL3ST4, DNMT3L, TAPBPL, TIGD6, RNF169, RND1, MON1A, ZDBF2, LLPH, KLK12, REXO2, OR5AU1, FBXO25, PSMC2, CDCA8, AIRIM, CYP4F2, EMCN, POLR2H, CWF19L2,
UBASH3A, CD300LF, TLE5, TMPRSS7, ZHX3, IL2, KAZN, APOL1, SFRP5, TELO2, PIWIL1, SCG3, ZNF34, RIPK4, PADI3, SMNDC1, SHOX, NPIPA8, TTC13, CORO7-PAM16, NGDN, TNFAIP3, EXTL2, SLC30A7, MUC4,
SOX13, NAPSA, PCNT, CFAP43, REM2, SLC23A1, CATSPERT, PCDH17, GPR119, CCL25, SLC6A6, GPR61, TREX2, TAS2R8, MT1F, PCDHGA5, ATXN2, ARFRP1, TACC1, LIN9, PKLR, NANOS3, NPIPA5, FHIT, CABP7,
CCL5, SKI, OMP, RIPOR1, GJD3, ITGAX, GRM6, DENND3, MINDY2, CCL3L3, HR, PIMREG, MZB1, SAP25, GCNT7, ANKRD42, XPOT, DCTD, NUDT16L1, RIMBP2, SLC33A1, RNF115, SMTNL1, DNASE1, SLX4,
PBX2, C4BPA, MESD, TMEM204, SPRR2F, DEFB123, ETDC, VSIG8, ASGR1, ACO1, APOE, ALDOC, CD300E, UGT1A5, XKR8, SEMA6C, ZNF510, ID1, GPR149, DUSP22, ZNF48, LURAP1, AGAP3, ZMAT3, RFPL4B,
TMEM62, GLP2R, GSG1L2, SERPINH1, COX8C, RNPEPL1, ZNF804A, SLC6A5, KCNE5, TMEM219, TEX35, ANKRD61, CALB1, TFPT, MYH14, FAAH2, ZNF160, NES, STX1A, MVB12A, SNRPA, RNF7, PPIH, ANKRD30B, KRI1,
SPRR2G, TNIP1, CA8, CNOT9, CHSY3, HSFX2, COPE, PLA2G1B, DOLPP1, UGGT2, MYT1, NUP85, TMEM121, CYP2W1, MTHFR, ZNF827, ZNG1C, KCNJ10, PINX1, SLC38A3, ING3, RFTN2, A1BG, IER3, SLC47A1,
DNAJB9, DEPTOR, P2RY1, CBFA2T3, CKLF-CMTM1, PILRB, SNTN, SENP6, TNFSF12, SEMA4G, ZBTB24, MIDN, SMIM40, LRCOL1, PABPC1L, CD22, SPINT4, PTGES, UCMA, KIR2DS2, HOXA3, FAAP20, TNFRSF1A, GOLGA8G, LACTB,
P2RY13, PIP5K1A, TOB1, NISCH, SOST, PGAP3, DNAJC4, CAPN2, LIMS1, BTNL3, MRGPRE, BCAS3, GPR160, IDO2, PDIA2, SPSB1, PSEN1, ZNF280C, SFTPB, LILRB4, ADGRL3, KLLN, MLDHR, MYH1, CDON,
STAC, SERPINA9, POLR3C, BIN3, KRTAP6-3, KMO, PBX1, KLHL33, FMNL1, SELE, GNA14, RINT1, AP4E1, GPCPD1, TYROBP, SLC61A1, ROBO4, BCL9, PRKCSH, KANTR, PLIN4, ATP6V0B, TMEM150B, MLLT1, PLEKHH2,
MMP12, GLDN, UBXN1, MYBL2, GYPB, KRTAP3-2, SCEL, RBM18, FAM149B1, SSBP4, FAM135B, RPS6KA2, CYP3A43, CADPS, PAQR4, RBCK1, LPAR4, FBXW10, ADORA2A, KRTAP12-1, ATG4D, IL3, FKBP15, LCE3E, SCNN1G,
SLC12A8, WDR45B, ACOD1, SLC9C2, PPP2R2B, SFXN1, VAMP7, OR7D4, TLCD1, LORICRIN, ZNF597, KRTAP10-4, CALCR, MYLIP, SDC4, RRAD, CYP7B1, EIF5B, TMPRSS5, B4GALNT4, CYRIA, ARPC1B, ANXA8L1, FAM170B, SCX,
RIC8B, SCARF1, PTEN, IL11RA, TMC2, OTUD6A, MUC5B, ZFP14, MYH3, IL36G, HPCA, OLFM4, HSPB7, PLEKHH3, OTC, TLK2, TRAF6, RAG1, RPL7A, MED22, FAM47E-STBD1, BCO1, CYLC2, NIT1, S100A14,
INPP5D, ZNF785, PRMT1, AMOT, PAM16, REC114, TXK, ASXL3, SSX1, VEGFC, ELFN2, WDR12, SDR9C7, RXRB, CYB5R1, HLA-DOA, ZNF354A, APOBEC2, ZNF837, IGFBP6, TSSK4, RAB3IL1, GAB4, AQP12A, TMEM164,
MUCL3, CPNE9, HDAC5, MED26, CA9, ZNRF4, SLC39A2, NKAIN1, GABRR1, KIF9, TM4SF4, PAFAH1B3, WDR75, SLC26A2, PEX11G, FCER1G, TMEM177, CCM2L, CD300A, PSMB9, RAB43, CXCR5, SESN2, CHST4, TMEM52B,
HDAC7, MAP3K13, RIBC2, SMC1B, COL11A1, ERBB3, CABP4, DBX1, RFNG, GRAMD1B, POLR1D, BRK1, ZNF621, VTA1, GPN3, NDUFAB1, PADI2, FASTKD1, DLGAP3, DCST2, DCST1, ZC3H15, OSGIN1, SPAM1, VDAC2,
GPR4, TMEM17, ABTB3, FOXO4, CHD8, SEC24C, KCTD12, PANO1, EPG5, CSE1L, PPP1R27, TTLL7, GALNT8, EIF4A2, ASMT, TGIF2LY, MRPL41, R3HDM4, ZBTB34, DMTN, NAV3, TMEM106A, PYGM, SLC25A21, ADPRH,
PDE9A, CCNYL1, KIF20B, SUSD4, TP53I13, UPK3B, ARHGAP26, TNFRSF13C, ZFYVE1, SPDYE6, LRRC15, HYDIN, CFAP418, S100P, ZNF547, EDC4, RNASEK, SERPINA2, PSME1, FBXO24, BLTP3A, NCF1, NNMT, CEP135, OR52A1,
DHRS4, CBR3, ZNF121, FBXO31, EMP3, ZNF518B, TRA2A, OR5AP2, SERPINB8, PLCG2, SSH2, OR4C16, SMIM29, RNF216, ACYP1, PHF21A, GARNL3, TRPC4AP, PCDHGB1, TSNAXIP1, FOXR2, SPOP, APLN, FASN, ATP6V0C,
PRDM14, KDM1B, TPMT, PEX6, SERPINA1, VGLL4, MINDY3, OR10H4, NR2E3, OGFOD2, GNB2, FADS2, RORC, APOB, SPRYD7, LTB, CHD3, DUSP12, IQCF2, DNAH1, TBC1D22A, APBA2, PTPN4, GRK7, ACTL6B,
AK8, ZNF554, KRT222, PARD6B, ZNF407, PIBF1, HERPUD1, WDR25, HIPK3, ETNK2, DVL1, LHX9, ANO7, GP1BA, DUXA, IL24, FBXO22, SLC45A2, EBAG9, EML2, ROM1, TAS2R19, MRPS34, TTC22, MLYCD,
DEFA5, CCDC174, GALC, SLC37A1, RAD50, IRF7, THAP12, AGK, TBC1D22B, SOHLH1, WFDC6, KCNH8, SAMD8, TMEM179, RALB, RFLNB, TRIM39-RPP21, NFATC2IP, FGFR4, CHRNA6, TAC3, MYOZ1, TP53AIP1, USP27X, CRTC3,
RHBG, CCL23, TAS2R40, MEPCE, ORM1, CLCNKB, SLC15A4, PEX11A, WDR93, UBE2Z, EOGT, GPR68, ARHGEF15, CACNB2, ZNF763, GRIK5, MFAP4, MYOZ3, SP8, ABHD11, AGTRAP, SNX2, DTD1, SOX10, CUL7,
AURKB, EYA3, TAS2R4, DNAI3, TATDN2, NWD1, STPG3, YPEL4, N4BP1, TTBK1, OSBPL7, RABAC1, CPA4, FRMPD1, CAPN3, TENT5D, CPA1, TDRD1, TCAP, SYP, MLEC, MAPKAPK2, THBS2, OR10G8, CD177,
KCTD9, EZR, PSG6, KRTAP4-6, KRTAP4-12, PRICKLE1, NKX2-2, OR6Q1, CMYA5, PLA2G2E, ADORA2B, KSR2, SPMIP4, CST11, CALCA, BCL3, GGCT, ACTR5, TRIM22, R3HCC1L, CPT1C, REST, SEBOX, TMEM217, TMEM217B,
DPP8, DYRK2, TNNI2, PCDH7, CDCA2, SANBR, POLR2J3, HACL2, C1GALT1C1, PPP6R1, HFE, IL31, DLL4, ZNF564, UGT2B7, SNCB, ZNF626, ZNF799, ZNF443, CEP192, ZNF563, DGKZ, ADGRE1, PI4K2A, ZNF91,
ASPM, EPAS1, MAPK10, CCR3, PFKM, AHSA1, ARMCX1, STX4, CLEC4C, CCDC50, RDH5, SCRG1, SMN2, SMN1, SLC27A1, LMNTD2, ZNF728, CMTM1, FRMD3, SPANXN5, PCDHGC3, SLC15A3, RSKR, SMPD4, NPIPB9,
ADCY7, LIX1, CPA2, ZNF117, ERV3-1, ZNF737, IFIT5, CYP4A11, LY6G5B, DNM2, TGIF2-RAB5IF, LRRC18, ANOS1, PGR, ALDH3B1, GALNT15, TNFRSF6B, ZNF724, DUS2, UBE2D2, SLC25A20, PBX3, FGF23, TWF2, ZNF442,
ZNF625, SPARC, MBOAT4, DNASE2, GOT2, PROK1, TMEM125, RTP2, TMEM80, ZFP69, KCNJ14, TNNI1, SLC6A1, ZNF433, MUC5AC, DDI1, BAMBI, ZNF208, IGFBPL1, CDY1, TOMM40, PPP1R1C, MYO3A, CAMK2A, FAM24A,
SSU72L6, PRAMEF1, COX6A2, SNU13, DEFB126, CDC42, DPEP2NB, FBXL6, CLEC4M, GPR142, KEL, DNAJB13, TIMM23, TIMM23B, AP1M1, TCEAL1, AVPR2, MAMDC2, STYK1, MEDAG, GPX6, HLA-A, CROCC, POLR2F, NUDT19,
MARCHF2, ZNF705G, ATP13A2, EPB41L1, DOCK9, SELENOT, SLAMF8, LRIG1, ZNF511, TESMIN, ASIC5, MYLK2, HOXA1, PPFIA1, RUFY4, MYBPHL, SLC25A13, DDHD2, GTF2H3, EIF2B1, PFN1, CRTAP, PLIN5, ARMS2, SEPHS2,
CRISP2, UBR2, UBA7, NDRG4, OR11G2, H2BC12L, MYADM, PDCL, GMPPA, PLAUR, CTDSP1, TLR5, PDE6C, LOXL4, NOBOX, CEP20, POU6F2, TBCK, MOG, TREH, GSK3A, SNX6, IBSP, CYP21A2, P2RY2,
GCDH, ACCSL, TGM7, CD72, LCN8, MYH7, ELMOD3, GXYLT1, CKAP2L, DTX1, ABCA7, KCTD18, PLAA, SLC9A4, FIS1, OR7G3, EXTL3, BICDL2, FLAD1, OR6F1, SH3BP5, USP17L2, USP17L7, MTFR1L, KRTAP19-4,
TTLL6, RAB19, IFNL2, CCDC200, BEX3, GRPEL2, ZC3H12A, SPANXA1, PLIN2, LYPLA2, SWSAP1, CFAP157, DNAJC6, PCSK6, ACHE, HIGD1B, IL4, PLA2G15, ADH1C, PPCDC, ZNF624, KLF7, DNASE2B, TEKT4, RAD54B,
EIF3I, EIF2B3, SPRR1A, NXF3, CDR2, GPAA1, CCNC, SEL1L, KRT78, CATSPERQ, UCN2, TRIM7, TGDS, RASAL3, NMI, CGRRF1, NAA40, TMC1, TMEM8B, VSIG10L, AVPI1, OR51B4, TIMM22, OR14L1, LONP2,
CES5A, MT1HL1, AMZ1, NRDE2, SBK1, CARHSP1, SLC9A8, TBX22, ASPG, RSL24D1, EEF1E1, SAYSD1, CRYBB2, RPS28, NDUFA7, GEMIN4, BLVRA, STAP2, GNA12, SLC9A2, SIRT6, ANKRD24, TMED5, ZNF506, FAM110A,
TECPR1, DMPK, RINL, OR4A5, C1QBP, OTOP1, EIF2B2, ATP6V0A4, GMCL1, INSL4, HLA-G, ESYT3, SLC51B, ATPAF1, CD3D, FCGRT, CHRNA5, C1GALT1C1L, EVC2, LIMD1, DEK, GPER1, USP17L30, USP17L21, USP17L28,
USP17L23, USP17L5, USP17L29, USP17L26, USP17L27, USP17L24, USP17L25, USP17L19, USP17L17, USP17L15, USP17L13, USP17L12, USP17L11, XKR7, PATL1, SLC26A6, TEKTIP1, CRCP, TSACC, WDFY3, HYAL3, NAA80, MTFR1, GREB1, NUTF2,
RNF139, CYRIB, APBA3, NFE2L3, ACRV1, ACAP1, TARP, SLC6A18, ETV5, HAPLN2, CD200R1, KNDC1, CYP2D7, SLC5A1, STPG1, BCL2L1, DNAI1, CPZ, RIPPLY2, CFC1, SLC10A1, SSTR5, LPCAT3, CDH15, GDF15,
SPHK1, PPP1R15A, HACD4, RACK1, CCDC62, PARVG, UVSSA, SUV39H2, ADA, ACE, PRKCE, UXT, UNCX, MCTP2, OBSL1, ZDHHC22, ZNF502, DDO, EPB41L5, AOC1, GMNN, GOLGB1, FFAR3, OR5B17, MYH7B,
SEC14L2, PRAMEF11, CGB2, GSG1, GNRH1, NUDT5, GABRG2, TMEM117, NAP1L3, SRP68, NEURL3, DENND1A, GIMAP1, ANGPTL5, CCDC12, KBTBD8, LONP1, NUDT10, TPCN1, DRC10, TRAPPC6B, CABLES2, GHR, INO80C, AIF1,
SBF1, OR2T10, SLC12A9, TIE1, SSX4B, ALDH9A1, SUCLG2, GOLGA6A, KIF11, IDE, KIAA1549L, SLCO2B1, NUP160, STX2, CCDC134, IGSF21, ZNF365, SARNP, SLC2A8, PSKH1, SLU7, PTTG1, COMMD2, TJP3, ARHGAP1,
LCN12, RPL39L, SLC8A3, LY6G6C, CD247, OR6J1, ANKDD1A, COIL, SERPINB10, TMEM278, INHBC, IGF2, TBP, FCMR, ZNF22, DLGAP4, SDHAF4, SNX13, GFUS, DIS3L, PGGHG, NUP62, FAM3D, GRIA2, MRPS9,
KIF3C, ADCK5, SETD7, VASP, SERPINB12, DEFB107A, RPS9, LRRC8E, RPS6KL1, ZSWIM3, CENPM, SMIM45, OR2B2, FAM174B, KCNJ1, NQO1, ATF4, USB1, RGPD5, CISH, MAGEB1, RPRM, SCLT1, NPTN, NUDT12,
GAS2L1, RB1, TLE4, SMC6, WDR81, TCEAL4, HMGB3, CDY2A, TRIM4, PKIB, SERINC1, HAUS7, PALS1, UBXN8, FAM111B, PCDH15, OR10G6, ATOX1, VPS53, ASCC1, C1QTNF6, FGF1, DPH6, NCOA2, AKR1C8,
EREG, STAT3, CFAP74, CCIN, YPEL1, GPAT3, DVL3, PRAMEF2, STARD3, MBD3L2B, AP2A2, MRAS, CCDC13, PHLDB1, LZTFL1, CPHXL2, IQCF3, RNF227, PPIAL4A, ARHGEF17, OR52I1, DMAC1, LGALS9, PEAR1, FAM237A,
VCF1, TSPYL2, FSD2, DFFB, MAGEC1, TRMT11, SNAPC1, STIM1, GIPC1, RFXANK, SOCS4, PIGS, PIK3R4, FNBP1L, CASP8AP2, ARSK, SKIC3, DMRT3, SPATA31H1, GPR148, MUC17, SKAP1, CNN1, KLK6, TMEM151B
